Organism: Pseudomonas aeruginosa PAO1
Source: Gene Ontology annotations
Aspect: biological process
Evidence codes: IBA biological aspect of ancestor

Genes annotated directly (1):
- rhlB (rhamnosyltransferase subunit B): involved in, IBA

GO term: sterol metabolic process
The chemical reactions and pathways involving sterols, steroids with one or more hydroxyl groups and a hydrocarbon side-chain in the molecule.
Identifier: GO:0016125
Synonyms: sterol metabolism
Parent terms: is a steroid metabolic process
